camptothecin
Homo sapiens, DSigDB

Evidence: ChEMBL activity

Targets (14):
- ATAD5 (ATPase family AAA domain containing 5): Potency 460.9 nM
- CYP1A2 (cytochrome P450 family 1 subfamily A member 2): AC50 2511.89 nM
- CYP2C19 (cytochrome P450 family 2 subfamily C member 19): AC50 19952.6 nM; Potency 19952.6 nM
- CYP3A4 (cytochrome P450 family 3 subfamily A member 4): Potency 6309.6 nM; AC50 6309.57 nM
- EHMT2 (euchromatic histone lysine methyltransferase 2): Potency 44668.4 nM
- HBB (hemoglobin subunit beta): Potency 1000.0 nM
- HIF1A (hypoxia inducible factor 1 subunit alpha): Potency 79.4 nM
- HNRNPA1 (heterogeneous nuclear ribonucleoprotein A1)
- HSD17B10 (hydroxysteroid 17-beta dehydrogenase 10): Potency 7943.3 nM; Potency 10000.0 nM; Potency 3162.3 nM; Potency 3981.1 nM
- MCL1 (MCL1 apoptosis regulator, BCL2 family member)
- MTOR (mechanistic target of rapamycin kinase): Potency 104.0 nM
- NFE2L2 (NFE2 like bZIP transcription factor 2): Potency 2059.6 nM
- THPO (thrombopoietin): Potency 125.9 nM
- TOP1 (DNA topoisomerase I)
